Curated Gene Ontology annotations of one organism
Evidence codes: ISS sequence or structural similarity

symbiont-mediated suppression of host cytoplasmic pattern recognition receptor signaling pathway via inhibition of MAVS activity (biological process, GO:0039545)
- PB1 (Protein PB1-F2): involved in, ISS

host cell cytoplasm (cellular component, GO:0030430)
- PA (Protein PA-X): located in, ISS

host cell nucleus (cellular component, GO:0042025)
- PA: located in, ISS

Organism: Influenza A virus (A/India/6263/1980(H1N1))
